# decreased transitional stage T3 B cell number

Organism: Mus musculus
Source: Mouse Genome Informatics, Mammalian Phenotype annotations of single-gene genotypes

reduced number of a type of a transitional stage B cell that expresses surface IgM and IgD, and CD62L; it is an anergic B cell that does not proliferate upon BCR signaling, is found in the spleen and lymph nodes, and has the phenotype surface IgM-positive, surface IgD-positive, CD21-positive, CD23-positive, and CD62L-positive

Genes whose perturbation gives this phenotype (3):
- Sppl2a (signal peptide peptidase like 2A): Sppl2a<m1Anu>/Sppl2a<m1Anu> PMID:23267016
- Card11 (caspase recruitment domain family, member 11): Card11<em1Welu>/Card11<em1Welu> PMID:31784498; Card11<em1Welu>/Card11<+> PMID:31784498
- Atp11c (ATPase, class VI, type 11C): Atp11c<m1Btlr>/Y PMID:21423172

Identifier: MP:0010228
Synonyms: decreased T3 stage B cell number; decreased transitional three stage B lymphocyte number; decreased transitional three stage B-cell number; decreased transitional three stage B-lymphocyte number; reduced T3 stage B cell number; reduced transitional three stage B lymphocyte number
Parent terms: is a decreased transitional stage B cell number; is a abnormal transitional stage T3 B cell morphology
